Gene list: cxcr4 signaling pathway
Species: Homo sapiens
Database: Harmonizome dataset Biocarta Pathways
Description: A series of molecular signals initiated by a the C-X-C chemokine type 4 receptor on the surface of a cell binding to one of it's physiological ligands, and ending with regulation of a downstream cellular process, e.g. transcription. (Gene Ontology, GO_0038159)
Link: http://cgap.nci.nih.gov/Pathways/BioCarta/h_cxcr4Pathway
Set type: pathway
Association: protein-pathway associations from curated pathways
Measurement: association by literature curation

Genes (11):
- GNAQ (G protein subunit alpha q)
- PIK3R1 (phosphoinositide-3-kinase regulatory subunit 1)
- GNAI1 (G protein subunit alpha i1)
- GNB1 (G protein subunit beta 1)
- PIK3C2G (phosphatidylinositol-4-phosphate 3-kinase catalytic subunit type 2 gamma)
- CXCL12 (C-X-C motif chemokine ligand 12)
- GNGT1 (G protein subunit gamma transducin 1)
- PIK3CA (phosphatidylinositol-4,5-bisphosphate 3-kinase catalytic subunit alpha)
- HRAS (HRas proto-oncogene, GTPase)
- PLCG1 (phospholipase C gamma 1)
- CXCR4 (C-X-C motif chemokine receptor 4)
